Organism: Caenorhabditis elegans
Source: WormEnrichr library RNAi Phenotypes WormBase 2018
Set type: genes associated with a phenotype

Genes (23):
air-2 bir-1 bub-1 capg-2 chs-1 cls-2 coh-3 cpg-1 cpg-2 csr-1 drh-3 ego-1 ekl-1 fbxa-6 hcp-1 hcp-2 him-3 ify-1 kle-2 knl-1 npr-30 rack-1 unc-116

Set: meiotic chromosome segregation variant WBPhenotype:0001499
